PD231810
Homo sapiens, Probes & Drugs

Targets (8):
- ALOX12 (arachidonate 12-lipoxygenase, 12S type): biochemical pActivity 5.15
- AMPC: biochemical pActivity 6.2
- KMT2A (lysine methyltransferase 2A): biochemical pActivity 4.4
- LMNA (lamin A/C): biochemical pActivity 8.35
- MEN1 (menin 1): biochemical pActivity 4.4
- PTPN11 (protein tyrosine phosphatase non-receptor type 11): biochemical pActivity 6.5
- RECQL (RecQ like helicase): biochemical pActivity 4.45
- USP2 (ubiquitin specific peptidase 2): biochemical pActivity 5.3
